# Abortion, Spontaneous

Organism: Homo sapiens
Source: Harmonizome dataset HuGE Navigator Gene-Phenotype Associations
Set type: phenotype
Association: gene-phenotype associations by automated GWAS curation
Measurement: genetic association by text-mining

Genes (181):
RXRB, CP, SLC11A2, NLRP7, HP, SERPINC1, TCF19, HLA-DQA2, HBE1, FOXP3, FGB, HSPA1A, LIF, NCR3, NFKBIL1, KLRK1, IREB2, NOTCH4, HSPA1L, SERPINA1, MDC1, TSBP1, AGTR1, IFNG, NFKB1,
KIR3DL1, AIF1, HMOX1, BTNL2, PIM1, PBX2, KIR2DL4, DDR1, SERPINE1, KIR3DL2, SIPA1, MSH5, HFE, HLA-DQA1, ADA, HAVCR2, MTRR, IL1RN, KIR2DL2, F5, KIR3DL3, TMPRSS6, CBS, ITGA2, SLC39A4,
POLR1H, F2, TFR2, PRL, MDM2, HLA-DRA, LCN2, CYP21A2, RRM1, H4C3, TYMS, HAMP, IGF2R, IGFBP3, GTF2H4, SLC40A1, FMR1, CYP7A1, RRM2, SLC17A3, ACP1, ESR1, EDN1, TCN1, SELP,
FLT1, TNXB, KIR2DL3, MTHFR, ACE, MTHFD1, H3C2, AGT, APOE, CFB, PRRC2A, CYP19A1, BRIP1, KIR2DS3, HBA1, F13A1, PROCR, STEAP3, EGFL8, POU5F1, SKIC2, GSTT1, TLR4, NOS3, BAG6,
KLRC1, KIR2DL5A, TP53, KIR2DS2, SLC39A14, KLRC4, PON1, HSD17B8, IER3, CETP, ITGA2B, LTA, CTLA4, TF, HSPA1B, CGB3, CLIC1, HLA-DQB2, KIR3DS1, ANXA5, IL21, PROS1, HLA-DRB1, BMP6, H1-6,
FOLH1, TFRC, H19, KIR2DS1, BRCA1, HJV, SLC11A1, TNF, CDKAL1, PC, UBD, EIF2AK2, KIR2DS4, IL10, IGF1, EGF, LCT, BRCA2, GP6, MTR, HSD3B1, PGR, APOB, HEPH, IL1B,
BRD2, IRF4, HLA-E, HLA-C, LY6G6F, SLC6A4, IL18, KIR2DS5, CYBRD1, BMP2, IL6R, VEGFA, TLR1, TNFRSF1A, KIR2DL1, TAP2, LTF, IGF1R, ALPP, IL6, HLA-DPB2, GSTM1, ITGB3, HLA-G, IGF2,
TCN2, CYP1B1, HLA-DQB1, SLC39A7, TGFB1, H1-2
